GO term: intermediate-density lipoprotein particle
Species: Rattus norvegicus
Database: Gene Ontology annotations
Description: A triglyceride-rich lipoprotein particle that typically contains APOB100, APOE and APOCs and has a density of 1.006-1.019 g/ml and a diameter of between 25-30 nm. IDL particles are found in blood and are formed by the delipidation of very-low-density lipoprotein particles (VLDL). IDL particles are removed from blood by the liver, following binding to the APOE receptor, or are converted to low-density lipoprotein (LDL).
Identifier: GO:0034363
Synonyms: IDL complex; IDL particle; intermediate-density lipoprotein complex
Parent terms: is a triglyceride-rich plasma lipoprotein particle
Aspect: cellular component
Evidence codes: IBA biological aspect of ancestor; IDA direct assay; ISO sequence orthology

Genes annotated directly (6):
- Apoa1 (apolipoprotein A1): part of, IDA PMID:9211985
- Apob (apolipoprotein B): part of, ISO
- Apoc2 (apolipoprotein C2): part of, IBA; ISO
- Apoc3 (apolipoprotein C3): part of, IBA; ISO
- Apoe (apolipoprotein E): part of, IDA PMID:9211985; ISO
- App (amyloid beta precursor protein): part of, ISO
